Disease: complement component 4B deficiency
Species: Homo sapiens
Database: Rat Genome Database disease ontology annotations
Description: A complement deficiency that is characterized by recurrent bacterial infections, caused by C4B deficiency.
Identifier: DOID:0060298
Synonyms: C4BD; C4B DEFICIENCY
Parent terms: is a complement deficiency
Evidence codes: IAGP association of genotype and phenotype

Genes annotated directly (1):
- C4B (complement C4B (Chido/Rodgers blood group)): IAGP from OMIM; IAGP from ClinVar PMID:25741868
